Organism: Homo sapiens
Source: ChEA3 tissue library, innate immunity
Content: genes co-expressed with the factor in samples of this tissue

Co-expressed genes (300):
OTUD4, ZNF697, RUNX1, LONRF3, ETF1, DGKH, KBTBD8, ASAP1, ZC3H12C, SERTAD2, USP12, ABL2, USP36, ATP2B1, ZBTB21, JOSD1, ATP13A3, RGCC, HSD3BP5, RPS6KA3, SRF, SACK1G, TRAF3, NAA50, NUFIP2,
SPTY2D1, DOT1L, ZNF800, NCR3LG1, ICOSLG, ATP1A1, ZNF316, PTPN12, PPRC1, MAFF, RCOR1, FOSL1, MAPK6, SH2B3, RPRD1B, PCYT1A, N4BP3, HIVEP3, ZNF317, ITGA5, SGK1, RASSF5, CDV3, FBRS, FBXO28,
GNA13, BRPF1, CSGALNACT2, SLC25A33, ZNF202, SLC12A6, PPTC7, MEF2A, REL, TAB2, PPP2R5A, PPIF, SH3BP2, BTBD7, JARID2, PSME4, ZNF597, NUMB, MAFK, ALCAM, ARHGAP31, LRRC8B, TPT1, GPATCH2L, CHST11,
RARA, STK10, BCL7B, EGR2, PLEK, SUPT6H, RANBP2, LIMS1, HIVEP1, ADNP2, ZFYVE16, KLF10, ZBTB7A, RP11-392A14.9, SLAIN2, PTPRE, OSBPL8, RP11-486B10.4, HSD3B2, ARHGEF2, DHX34, RGS1, CSF1, SLC11A2, E2F6,
THAP12, MIDN, NFE2L2, RCC2, MYSM1, VPS37C, MED13, PDE12, ST3GAL6, MTRF1L, ADO, RYBP, NPC1, HBEGF, SCML1, GLS, DNTTIP2, BHLHE40, ZNF646, PER2, FMNL3, PIK3CB, SYNJ1, TAF5L, CPEB4,
KCMF1, MT-CO3, DOCK5, VPS37B, TUT7, RIOX1, SLC16A6, SGTB, STX3, SKIL, BTG2, ZFC3H1, CD109, HNRNPA1P49, WDR26, TNFSF14, NR4A1, HIPK3, STK40, RNF111, MT-ND3, CHSY1, REST, SNX9, FBXO30,
TATDN2P2, PCSK6, INO80, EMP1, IL6R, OSGIN2, SERPINB8, NPLOC4, HIC2, GSK3A, MRAS, RC3H1, MTMR10, GATAD2A, ATF4, RAPGEF1, ATXN1L, MAP3K2, ZXDC, ASXL2, CDK12, CH507-9B2.1, UBN1, EP300, MT-CO2,
NR3C1, ARL8B, MALT1, YBX3, TEKTIP1, AKIRIN2, CRLF1, TMED5, NAF1, ZBED4, MT-ATP6, LHFPL2, ADAM17, GPBP1L1, BRD2, NAB2, TP53BP2, PPP2R2D, HSD3B1, SAMD4B, FGFRL1, MYO1E, KLF16, MCOLN3, HIC1,
DAGLA, PRKAG2, MT-CO1, SLC43A3, PPARD, SETD1A, ITGAX, AFTPH, LRCH1, MTRR, ITPRIP, NFKBID, NSMAF, KPNA4, REPS1, EFR3A, AHNAK, UBALD1, NEK6, ATP6V1B2, GCLM, RASGEF1B, MAFG, KDM6B, EEIG2,
LIMS4, ROCK1, FBXO33, FAM107B, NFAT5, ZBTB1, TRAPPC10, ZDHHC5, CLN8, LDHAL6B, MOSMO, KCNC3, UBR4, GFOD1, PHLDA2, ZNF746, STARD8, EFHD2, SACK1H, ACSL4, MAP2K3, INSIG1, SPEN, CFAP157, PTGER4,
NBPF19, OCSTAMP, ZCCHC2, TRIP12, TGFB1, HMGXB3, MATK, RPF2, RHOQ, KANK1, BAG3, AC069257.6, CASS4, MCL1, PABPC4, MAP2K7, KHDC4, SEC16A, RASAL2, MFSD6, RABGGTB, OLR1, NUS1, EXOC8, REXO1,
UBE2Q1, SSH1, CCNK, WAPL, MYH9, PDE2A, E2F3, FIZ1, PTPRJ, FOSL2, UBP1, CHMP1B, SLC7A11, KLHL2, TAF1D, IRAK2, DNAJB5, TBC1D20, OSGIN1, VAC14, AGFG1, NRIP3, VAMP7, CHUK, NRARP

Transcription factor: PURB (purine rich element binding protein B)
